internal mRNA (guanine-N7-)-methyltransferase activity
Xenopus laevis, Gene Ontology annotations

Catalysis of the reaction: a guanosine in mRNA + S-adenosyl-L-methionine = an N(7)-methylguanosine in mRNA + S-adenosyl-L-homocysteine.

Identifier: GO:0160090
Parent terms: is a mRNA methyltransferase activity
Aspect: molecular function
Evidence codes: IEA electronic annotation

Genes annotated directly (1):
- mettl1.L (methyltransferase 1, tRNA methylguanosine L homeolog): enables, IEA
